POLY A-U
Homo sapiens, DSigDB

Evidence: text mining of abstracts

Genes named with it (1):
- TLR3 (toll like receptor 3): PMID 20639488, 24329861, 23754355, 23754355, 20068181, 22198151
